Set: plasma cell neoplasm
Species: Homo sapiens
Database: Harmonizome dataset DISEASES Text-mining Gene-Disease Association Evidence Scores
Set type: disease
Association: gene-disease associations from automated text-mining of biomedical literature
Measurement: association by text-mining

Genes (316):
MAEA, CD79A, CD38, MAG, B2M, IL6, MYC, NCAM1, PCSK5, CD19, MAFB, SDC1, FGFR3, THY1, CD27, CCND1, MAF, IL11, ITGA5, CKS1B, CD5, MAGEC1, IL2, PTPRC, IL6R,
GPATCH4, CDKN2A, PPEF1, CD79B, DKK1, CD4, FGF2, ZNF185, HRAS, IGHV3-64, BCL7C, ZNF292, ELK3, FMO4, SCAF4, ALB, CCND3, IGHV1-2, CYLC2, F8, IGHV3-74, POU2AF1, SMUG1, IRF4, TUB,
MIP, MEGF9, IGLV7-43, INA, MYD88, BGLAP, ANG, IGHV3-7, TMEM51, MAGEA1, CD200, AKAP11, TP53, TENT5C, CD22, ATG13, VEGFA, MAGEA4, RCBTB2, IL1B, BCL6, PSME2, CD9, CCL3, ALPG,
ALPP, ALPL, PRDM1, ABL1, PNMA6A, NSMCE2, VWF, B3GAT1, SSX1, NLRP4, PAX5, ZNF347, PGM3, JCHAIN, CCNB3, ACP3, IGF1, SSX5, FOXP4, ITGAL, FOXP1, AICDA, SAMSN1, DAP, USHBP1,
CRP, ENC1, PSMC1, ITGA4, CCND2, CD34, TNFSF11, MAGEA3, IFT57, RB1, ZBTB20, PHYH, SRPX, CANX, CD24, TNFRSF17, HSP90AB1, CDKN2B, NBEA, CXCL9, TNF, NT5E, HLA-G, CCR7, TNFRSF11B,
NAT8, APC2, RAB40AL, GPT, FN1, RPS3, ZCCHC7, CASP8, TFRC, KITLG, MCC, ANGPT2, MAGEA12, CD8A, KRAS, HLA-B, NRAS, TGFB1, ANGPT1, CD68, SELENOW, LYZ, ZHX2, MIR203A, SLC3A2,
GYPA, STK24, PAAF1, DAPK1, CDKN2C, TNR, LY9, MYEOV, PDIA6, STAT3, IGH, TPP2, FOXP3, CD40, UBE2I, ENPP3, MAGEA10, ITGAM, CAPRIN2, ITIH3, ICAM1, BCL2, NUAK1, UNK, OAF,
SYK, PPP4C, CD44, LRRC4C, BCL2L1, IL4, DACH1, PRG1, MRC2, CNTN3, CKS2, IL1A, IDH1, MICA, XBP1, BCL3, MKI67, IER3, CD86, PORCN, IL10, AGAP2, PDLIM7, MIRLET7E, DHFR,
AKAP17A, SFRP2, EGLN1, CHL1, PLXNA1, IGHV3-9, TRIM27, ENPP1, RALB, PSMB10, MIRLET7D, PAPSS1, KLRK1, CD47, SPP1, LYN, ALK, CLDN6, IL1RN, NID2, PRX, DNA2, LCK, DCAF6, TRAC,
TFPI, ACP2, ADAMTS2, NPRL3, BNIP3, ITGB1, SPA17, ERN1, IL3, CYP2B6, SSX4B, SSX4, CD55, IGHA1, TNFSF10, IL2RA, SGPL1, MIR93, CTAG2, BAGE2, MDC1, BIRC3, ASPN, CLTC, BIN1,
MIR223, BMP6, OFD1, MALT1, NBPF8, CPEB1, ENG, OSM, LTA, AKAP12, IL12RB2, AQP1, ZBTB48, GRIK4, ABHD14A, HSP90AA1, HAS1, CTRL, LY6E, COL18A1, CASP14, POT1, PTPRJ, PLOD2, HIF3A,
ANPEP, DPAGT1, TAPBP, SNED1, DIRAS3, CD200R1, TINF2, SSB, SOST, HSPE1, SERPINF1, CNOT1, MLC1, GADD45G, PPBP, TREH, DUX4L8, SFRP5, PTPN6, LONP1, BCOR, SH2D1A, PREB, GPR15, DAB2,
ITK, SPI1, BST2, THEM4, RAP1A, MPZ, BIRC5, CCNE2, OAT, EGLN3, PPIB, IL7R, TNFSF8, EFNA5, CHMP2A, DUX4L6
